MYELOMA MS SUBGROUP UP
Homo sapiens, SignatureDB (Staudt laboratory)

Genes (47):
- AGAP1
- BACE2
- BEND7
- CLEC11A
- CLGN
- CLIC6
- CST3
- DSEL
- DSG2
- DTNA
- FAM171A1
- FGFR3
- FZD2
- FZD8
- JAM3
- KLHL13
- LARP6
- LRP12
- MAGI1
- MARK1
- MITF
- MYO10
- MYRIP
- NAP1L3
- BEX3
- NRIP1
- PALLD
- PBX1
- PCSK5
- PPM1H
- RAI2
- RMST
- RNF32
- RUNDC3B
- SERPINE2
- SLC22A17
- SPRY2
- TCEAL2
- TEAD1
- TMEM176A
- TMEM176B
- TRIM58
- VWA5A
- NSD2
- WWC2
- ZNF503
- ZNF521
